# positive regulation of lipid catabolic process (GO:0050996)

Organism: Homo sapiens
Source: miEAA, GO Annotations indirect mature

microRNAs (87):
- hsa-miR-106a-5p
- hsa-miR-1206
- hsa-miR-1281
- hsa-miR-1343-3p
- hsa-miR-135b-3p
- hsa-miR-145-3p
- hsa-miR-1470
- hsa-miR-204-5p
- hsa-miR-21-5p
- hsa-miR-23a-5p
- hsa-miR-23b-5p
- hsa-miR-24-3p
- hsa-miR-3121-5p
- hsa-miR-3162-3p
- hsa-miR-3190-3p
- hsa-miR-3620-3p
- hsa-miR-3674
- hsa-miR-369-3p
- hsa-miR-374a-5p
- hsa-miR-374b-5p
- hsa-miR-4289
- hsa-miR-4302
- hsa-miR-4469
- hsa-miR-4485-5p
- hsa-miR-4667-3p
- hsa-miR-4695-3p
- hsa-miR-4752
- hsa-miR-4772-3p
- hsa-miR-4780
- hsa-miR-4790-3p
- hsa-miR-4802-3p
- hsa-miR-485-5p
- hsa-miR-498-5p
- hsa-miR-548a-5p
- hsa-miR-548ab
- hsa-miR-548ad-5p
- hsa-miR-548ae-5p
- hsa-miR-548ak
- hsa-miR-548am-5p
- hsa-miR-548ap-5p
- hsa-miR-548aq-5p
- hsa-miR-548ar-5p
- hsa-miR-548as-5p
- hsa-miR-548au-5p
- hsa-miR-548av-5p
- hsa-miR-548ay-5p
- hsa-miR-548b-5p
- hsa-miR-548bb-5p
- hsa-miR-548c-5p
- hsa-miR-548d-5p
- hsa-miR-548h-5p
- hsa-miR-548i
- hsa-miR-548j-5p
- hsa-miR-548k
- hsa-miR-548l
- hsa-miR-548o-5p
- hsa-miR-548w
- hsa-miR-548y
- hsa-miR-559
- hsa-miR-5692b
- hsa-miR-5692c
- hsa-miR-6077
- hsa-miR-633
- hsa-miR-644a
- hsa-miR-6516-3p
- hsa-miR-660-3p
- hsa-miR-670-3p
- hsa-miR-6717-5p
- hsa-miR-6736-3p
- hsa-miR-6742-3p
- hsa-miR-6783-3p
- hsa-miR-6784-3p
- hsa-miR-6791-3p
- hsa-miR-6829-3p
- hsa-miR-6833-5p
- hsa-miR-6852-5p
- hsa-miR-6862-3p
- hsa-miR-6865-3p
- hsa-miR-6890-3p
- hsa-miR-7-5p
- hsa-miR-7156-3p
- hsa-miR-7845-5p
- hsa-miR-8053
- hsa-miR-8054
- hsa-miR-877-3p
- hsa-miR-887-3p
- hsa-miR-939-3p
